Organism: Pseudomonas aeruginosa PAO1
Source: Gene Ontology annotations
Aspect: biological process
Evidence codes: IDA direct assay; IMP mutant phenotype

Genes annotated directly (2):
- PA0327 (hypothetical protein): involved in, IMP PMID:33674436
- phzM (phenazine-specific methyltransferase): involved in, IDA PMID:17253782

GO term: pyocyanine biosynthetic process
The chemical reactions and pathways resulting in the formation of pyrocyanin, an iminium betaine that is 5-methylphenazin-5-ium which is substituted at position 1 by an oxidanidyl group.
Identifier: GO:0106220
Synonyms: pyocyanin biosynthetic process
Parent terms: is a biosynthetic process
